Organism: Homo sapiens
Source: DisGeNET, all sources
Class: Neoplastic Process

Score below 0.1, mostly text-mined (13):
ERBB2, KRT19, MUC1, APC, BRCA1, CD80, SCGB2A2, PFKFB3, ABCB1, TBC1D9, SMUG1, CD274, PALB2

Disease: Prognostic Stage IV Breast Cancer AJCC v8
UMLS: C4528592
